Gene set: Congenital Hand Deformities
Species: Homo sapiens
Database: Enrichr library DisGeNET
Set type: genes associated with a disease
Resource: https://www.disgenet.org

Genes (9):
- TFAP2B (transcription factor AP-2 beta)
- LMNA (lamin A/C)
- L1CAM (L1 cell adhesion molecule)
- ADAMTSL2 (ADAMTS like 2)
- BHLHA9 (basic helix-loop-helix family member a9)
- PAX3 (paired box 3)
- PTHLH (parathyroid hormone like hormone)
- TP63 (tumor protein p63)
- SOX9 (SRY-box transcription factor 9)
